PROK2 (Homo sapiens): relations recorded in MSigDB transcription factor motif sets

PROK2 has its expression controlled by BACH1; BACH2; CDC5L; CRX; HIF1A; JUN; LEF1; LHX3; MAF; MEIS1; MYC; NF1; NR3C1; PITX2; REPIN1; RUNX1; RUNX2; STAT1; STAT2; TAL1; TCF3; TCF4; TEAD1; TFAP4; VSX1.
PROK2 has its expression controlled by ZBTB18.